Organism: Mus musculus
Source: TFLink, small-scale evidence

Targets (8):
- Cdh1 (cadherin 1): inferred by curator [TRRUST]; PMID 19288218, 29087512
- Igf2bp2 (insulin-like growth factor 2 mRNA binding protein 2): inferred by curator [TRRUST]; PMID 17426251, 29087512
- Mia (MIA SH3 domain containing): inferred by curator [TRRUST]; PMID 17914116, 29087512
- Nfkb1 (nuclear factor of kappa light polypeptide gene enhancer in B cells 1, p105): inferred by curator [TRRUST]; PMID 10636877, 29087512
- Nkx2-5 (NK2 homeobox 5): inferred by curator [TRRUST]; PMID 18425117, 29087512
- Snai1 (snail family zinc finger 1): inferred by curator [TRRUST]; PMID 29087512, 18832382
- Snai2 (snail family zinc finger 2): inferred by curator [TRRUST]; PMID 19288218, 29087512
- Twist1 (twist basic helix-loop-helix transcription factor 1): inferred by curator [TRRUST]; PMID 29087512, 22241470

Transcription factor: Hmga2 (high mobility group AT-hook 2)
